# proximal neuron projection

Organism: Homo sapiens
Source: Gene Ontology annotations
Aspect: cellular component
Evidence codes: IEA electronic annotation; ISS sequence or structural similarity

The portion of an axon or dendrite that is close to the neuronal cell body.

Genes annotated directly (3):
- MAP2 (microtubule associated protein 2): located in, ISS (part of hippocampal neuron; part of sensory neuron of dorsal root ganglion); IEA
- SYT5 (synaptotagmin 5): located in, IEA
- TRIM46 (tripartite motif containing 46): located in, IEA

Identifier: GO:1990769
Parent terms: is a neuron projection
